# POGLUT1-related  limb-girdle muscular dystrophy R21 ORPHA:480682

Organism: Homo sapiens
Source: Enrichr library Orphanet Augmented 2021
Set type: genes associated with a disease
Resource: http://www.orphadata.org/

Genes (101):
ABHD13, ACTR3, ADAT2, ADPGK, ALG6, ANAPC4, ANKRD49, ARL14EP, ASTE1, CAPZA1, CEPT1, CMTR2, CNEP1R1, CNOT2, COMMD2, CYP20A1, DBR1, DCLRE1C, DDX18, DERL2, DUSP11, ELAC1, EXOG, FDXACB1, FSAF1,
GABPB1, GLMN, GTPBP8, HAUS3, HELQ, ING3, INIP, LEPROTL1, LINS1, LLPH, LSM8, MED17, MED6, METTL14, MFSD8, MITD1, MOB1A, MTERF1, MTRF1, MYNN, NEMP2, NOL8, NSUN3, NUP42, ORMDL1,
PCID2, PIGM, POGLUT1, PPHLN1, PPIL3, PPWD1, PSTK, PTPN2, PUS10, QTRT2, RBM45, RBM48, RIOK2, RMP64, S100PBP, SEC22A, SHQ1, SLC30A6, SLC30A7, SPCS3, SRSF10, SRSF7, SSR1, STK4, TAF1B,
TBCCD1, TEFM, TMEM243, TMEM267, TMEM39A, TMX1, TMX3, TPP2, TRMT13, TRNT1, TYW5, UBE2D3, UTP15, UTP23, UTP6, VCPKMT, WDR36, WDR5B, WDR75, WDR89, ZCCHC4, ZDHHC6, ZMYM6, ZNF207, ZNF225,
ZNF284
